Organism: Homo sapiens
Source: Harmonizome dataset CTD Gene-Disease Associations
Set type: disease
Association: gene-disease associations by manual literature curation
Measurement: association by literature curation

Genes (18):
- DDC (dopa decarboxylase)
- MAX (MYC associated transcriptional regulator X)
- NF1 (neurofibromin 1)
- GDNF (glial cell derived neurotrophic factor)
- CHGA (chromogranin A)
- RET (ret proto-oncogene)
- TMEM127 (transmembrane protein 127)
- DBH (dopamine beta-hydroxylase)
- KIF1B (kinesin family member 1B)
- SDHD (succinate dehydrogenase complex subunit D)
- SDHB (succinate dehydrogenase complex iron sulfur subunit B)
- VHL (von Hippel-Lindau tumor suppressor)
- COMT (catechol-O-methyltransferase)
- MAOA (monoamine oxidase A)
- MAOB (monoamine oxidase B)
- TH (tyrosine hydroxylase)
- SLC22A2 (solute carrier family 22 member 2)
- SLC22A3 (solute carrier family 22 member 3)

Set: Pheochromocytoma
Pheochromocytomas (also known as chromaffin tumors) produce, store, and secrete catecholamines. Pheochromocytomas usually originate from the adrenal medulla but may also develop from chromaffin cells in or about sympathetic ganglia. A common symptom of pheochromocytoma is hypertension owing to release of catecholamines. (Human Phenotype Ontology, HP_0002666)
Link: http://ctdbase.org/detail.go?type=disease&acc=MESH:D010673
